Organism: Homo sapiens
Source: Harmonizome dataset GeneRIF Biological Term Annotations
Set type: biological term
Association: gene-biological term associations from literature-supported statements describing functions of genes
Measurement: association by literature curation

Genes (11):
ABL1, APOE, CBL, HLA-DQB1, ITGAX, JAK2, MPL, PTPN6, TNFRSF8, VEGFA, XIAP

Gene list: splenomegaly
Abnormal increased size of the spleen. (Human Phenotype Ontology, HP_0001744)
